# GO0045766 positive regulation of angiogenesis

Organism: Mus musculus
Source: miEAA, miRWalk GO mature

microRNAs (44):
mmu-let-7b-5p, mmu-miR-122-5p, mmu-miR-124-3p, mmu-miR-126a-3p, mmu-miR-126a-5p, mmu-mir-132, mmu-miR-132-3p, mmu-miR-136-5p, mmu-miR-149-5p, mmu-miR-150-5p, mmu-miR-15a-5p, mmu-miR-16-5p, mmu-miR-17-5p, mmu-miR-181a-5p, mmu-miR-18a-5p, mmu-miR-190a-5p, mmu-miR-199a-3p, mmu-miR-1a-3p, mmu-miR-200a-3p, mmu-miR-200b-3p, mmu-miR-200c-3p, mmu-miR-204-5p, mmu-miR-20b-5p, mmu-miR-212-3p, mmu-miR-223-3p,
mmu-miR-24-3p, mmu-miR-27a-3p, mmu-miR-27b-3p, mmu-miR-297a-5p, mmu-miR-30c-5p, mmu-miR-30e-5p, mmu-miR-320-3p, mmu-miR-324-3p, mmu-miR-326-3p, mmu-miR-340-5p, mmu-miR-34b-5p, mmu-miR-362-5p, mmu-miR-425-5p, mmu-miR-429-3p, mmu-miR-541-5p, mmu-miR-758-3p, mmu-miR-7b-5p, mmu-miR-9-5p, mmu-miR-93-5p
